phosphorus metabolism disease
Rattus norvegicus, Alliance of Genome Resources disease annotations

Disorders in the processing of phosphorus in the body: its absorption, transport, storage, and utilization.

Identifier: DOID:2485
Synonyms: disorder of phosphorus metabolism; phosphorus disorder; phosphorus metabolism disorder
Parent terms: is a disease of metabolism; is a mineral metabolism disease
Child terms with annotated genes: hypophosphatemia (12); hyperphosphatemia (5); hyperphosphatasia with impaired intellectual development syndrome (6)
Evidence codes: IEP expression pattern

Associated genes (1):
- Pth (parathyroid hormone): marker, IEP PMID:22859939

Further genes annotated to more specific terms (21):
Clcn5, Dmp1, Fam20c, Fgf2, Fgf23, Galnt3, Golgb1, Kl, Nherf1, Nherf2, Nherf4, Pdzk1, Pgap2, Pgap3, Phex, Pigo, Pigv, Pigw, Pigy, Slc34a1, Slc34a3
